# hsa-miR-671-3p

Organism: Homo sapiens
Source: Enrichr library TargetScan microRNA 2017
Set type: predicted targets of a microRNA
Resource: http://www.targetscan.org/

Genes (360):
ABCC12, ABCF2, ABHD2, ACAD8, ADAMTS2, ADCY3, ADCY7, ADD1, ADGRA2, ADGRE2, ADRA1B, AGGF1, AGPAT4, AK1, AMBRA1, AMER3, AMPD3, ANKRD33B, ANKS6, ANXA8, ANXA8L1, AQP3, ARHGAP32, ARHGAP35, ARL17A,
ARMC5, ASXL3, ATG14, ATMIN, ATP1B4, ATP5MF-PTCD1, BCOR, BICRA, BMERB1, BORCS6, BRCA1, BRF1, C11orf96, C17orf100, C19orf53, C1QL1, C1QTNF8, C22orf46P, C2CD4A, C6orf89, CABP4, CABP7, CACHD1, CACNA1C, CACNB3,
CALCOCO1, CALN1, CAMK1, CAMKK2, CARD14, CCDC137, CCND2, CCNF, CD99L2, CENPN, CERS6, CES3, CHD5, CHIC1, CKAP4, CLIC6, CLXN, CMTM4, CNN2, CNOT6L, CNTN4, COL12A1, COL19A1, CORO2A, CPM,
CPNE2, CRCP, CREB1, CREB5, CRK, CRX, CSNK1D, CSPP1, CTSC, DCLK2, DCLK3, DDX60L, DEPTOR, DFFA, DHX58, DLL4, DLX2, DNAAF8, DPYSL2, DPYSL4, DUSP21, DUXA, DYRK2, EAF1, EBF1,
EFHC1, EFNA1, EFNB3, EGFL8, ELF5, ENTPD1, EPHB1, ERLIN2, ESPN, EXTL3, FADS1, FAM120A2P, FBXL19, FBXW2, FGD4, FGF1, FGF11, FGFR2, FKRP, FLYWCH1, FMNL3, FOXF1, FOXK1, FOXP2, FRMD8,
FTSJ1, FUNDC2, GATAD2B, GBGT1, GDAP1L1, GEN1, GET4, GGT5, GHSR, GP1BB, GRB10, GRIA1, GSTM3, GYPA, GYPB, H1-0, HHIPL1, HIPK2, HLF, HMX1, HOXB3, HRNR, ICMT, IFT27, IFT70A,
IGF1, IGF1R, IL1R1, INF2, INPP5E, INSIG1, INSR, IPO9, IQSEC1, ITGA2, KCNQ3, KIF21B, KLF2, KLLN, KMO, KRT40, KSR2, LDLRAP1, LGALS3BP, LHFPL3, LINC02872, LLGL2, LONRF2, LSM5, LY9,
LYN, LYNX1, LYPD1, MAP3K12, MAPDA, MB, MBD6, MCTS1, MCUR1, MDM4, MEX3D, MGRN1, MIDN, MIER3, MIMS2, MLEC, MLH3, MMP15, MMP21, MOB3A, MPPED1, MPV17L2, MUCL3, MVB12B, MYBPC3,
MYCT1, NANP, NCK2, NELFA, NFIX, NFYA, NHSL1, NKX2-4, NMT1, NPAP1, NPAS3, NR3C2, NRIP2, NUP50, NXPH3, OGA, ORMDL1, OSBPL2, OTUD7B, OTULIN, PABIR1, PAQR8, PAX2, PCARE, PCMTD2,
PCYT2, PDXK, PGBD5, PHLDA2, PIP5K1A, PIP5K1C, PLA2G4E, PLCB3, PLEKHG4B, PLG, PLIN4, PLPP5, PLXNA4, POTEE, POTEF, PPFIA2, PPM1F, PPP1R9B, PPP6C, PROSER2, PROZ, PRPF38A, PSME3, PTCD1, PTPN5,
QPRT, RAB3B, RAB6A, RAB6C, RAI1, RAPGEF5, RASGRF1, RAVER1, RAX2, RCC2, REG1A, REPS2, RNF26, RPL26L1, RPS19BP1, RPS24, RUFY1, SAMD10, SBK1, SELENOK, SEPTIN6, SH3BP2, SH3PXD2B, SH3TC2, SHC3,
SHROOM2, SIN3A, SKA3, SLC11A1, SLC25A1, SLC37A2, SLC39A7, SLC48A1, SLC7A8, SMCO3, SNX24, SNX29, SORCS2, SPCS2, SPNS2, SPRED1, SPRING1, SPRY4, SRSF10, SSH1, ST8SIA5, STARD3, STIMATE, STN1, SUFU,
SUGP2, SUSD4, SYBU, TARM1, TASOR, TBC1D22B, TCEANC, TECPR1, TET3, TLX3, TM4SF18, TMEM106A, TMEM127, TMEM184A, TMEM185B, TMEM217, TMEM63C, TNFSF15, TNN, TOMM40, TP73, TRAF3, TRAPPC13, TRAPPC6B, UBN2,
UBOX5, UGT3A1, UMPS, UPRT, USP20, USP25, USP4, VAT1L, VCPKMT, VGF, VIPR2, VIRMA, VMAC, VPS13D, VWA1, WDR33, WDR5B, WIPI1, WNT3A, WNT5A, WSCD1, XKR4, XPR1, ZBTB17, ZBTB5,
ZCCHC24, ZFC3H1, ZKSCAN2, ZMYND10, ZNF469, ZNF518B, ZNF564, ZNF580, ZNF827, ZNF83
